# EVX2 (even-skipped homeobox 2)

Organism: Homo sapiens
Source: ChEA3, Enrichr query co-occurrence library
Content: the 300 genes that most often appear with the factor in gene lists submitted for enrichment analysis

Co-occurring genes (290):
HOXD11, HOXD10, HOXD13, HOXD12, EVX1, PITX2, HOXD9, SLC6A2, PAX6, BARHL2, UNCX, OSER1, HOXD8, NR4A2, PAX3, EN2, LHX9, GBX2, TBX15, TBX4, LHX2, ALX4, ZIC1, ONECUT2, FOXQ1,
EBF2, HOXC4, EN1, FOXD3, LMX1B, HOXD3, TFAP2A, GATA4, LMX1A, NR2F2, PAX9, SIM1, POU4F1, SOX17, DMRTA2, FOXF2, HOXC6, DLX1, SP8, LHX8, SIM2, MECOM, HOXA10, FOXB1, ZIC4,
FOXD1, NR2E1, OTP, PAX7, MSX1, PHOX2B, OTX1, FOXA2, TBX5, HOXA5, POU4F2, VAX1, PAX1, EBF3, SHOX2, HOXA13, MEIS1, PAX2, FOXC2, HAND2, NR5A1, HOXA9, POU3F3, HMX3, HOXB3,
TBR1, NEUROG2, LBX1, LHX1, ZIC2, FEV, GATA3, PRDM13, FOXA1, DLX2, IRX5, PITX1, PAX5, TBX2, TLX3, MNX1, FOXG1, TFAP2B, BARX1, GSX1, ONECUT1, MSX2, BARHL1, LHX5, SP9,
EOMES, HOXC5, GATA6, OLIG2, PRDM6, EMX2, NR5A2, WT1, HOXB5, CDX2, EBF1, SATB2, MAFB, HOXB8, HOXA7, HAND1, PDHX, SOX2, DLX5, ISL2, GSC, DBX1, FOXC1, FEZF2, MEIS2,
HOXC10, TBX1, PROX1, INSM1, DLX6, SKOR1, NR2F1, PCDH17, FOXF1, ESRRG, LHX3, SIX6, OTX2, SIX2, HOXD4, IRX1, LHX4, TBX3, GFI1, HOXA2, SOX1, SOX14, ADCYAP1, HOXD1, GATA5,
TBX20, PCDH8, TFAP2C, HHAT, EMX1, HOXB6, NPPC, NEUROD1, TCF21, ASCL1, TBX18, RBFOX1, DMRT3, LPAR1, GDNF, COL2A1, HOXC13, HOXC8, LHFPL3, IRX2, HOXC9, GATA2, ROBO3, ATOH1, BARX2,
OLIG3, IRX4, ZIC5, LHX6, HMX2, GDF6, CBLN1, PRKRA, PRRX1, BHLHE22, FOXP2, CYP26B1, ALX1, CHD6, SP5, MRTFA, POU3F2, CACNA1A, NRN1, LEF1, TAL1, SIX1, BDNF, HEY2, HOXB13,
TWIST1, EPHA10, HMX1, ISL1, POU3F1, VSX2, TLX1, CACNA1E, FOXD2, HOXB2, SOX9, HLX, ONECUT3, FOXB2, LOXL2, TINAGL1, AURKB, HOXB7, NCOA3, NHLH2, SALL1, PTF1A, KLF4, RFX4, OSR2,
PCDH7, ZFHX3, TBXT, SIX3, SOX5, EGR3, ALX3, GSX2, ASIC2, MYOD1, FEZF1, NFIX, FOS, IRX3, EGR2, PRDM8, HOXA1, VAX2, BCL11A, SOX21, PRPH, GAD1, EGR4, DLX4, SLC32A1,
WNT6, HOXA11, DLX3, HOXB9, HOXC12, SHH, ACTA1, EYA4, NPRL3, DMRT2, PLPPR3, BMP7, IRX6, WNT3A, POU4F3, IHH, VSX1, TRPM2, WNT5A, FAM163A, KIF26B, PAX8, FLI1, HIC1, PDGFRA,
NXPH1, HNF1B, SOX11, DRGX, RUNX1, SALL3, TWIST2, GLI2, FMN2, NTF3, ALDH1A2, IRF4, RSPO2, CYP26A1, NPTX2
